GOBP_MORPHOGENESIS_OF_AN_EPITHELIAL_SHEET
Homo sapiens, MSigDB 2026.2.Hs, GO biological process

morphogenesis of an epithelial sheet

Exact source: GO:0002011

Members (51):
PALS1, PDPN, WNT7A, FLNA, DLL4, MIR221, CLASP2, ADAM17, CLASP1, TBX20, CD44, ITGB3, MTOR, CARMIL2, PTEN, TOR1A, RHOC, COL5A1, PHACTR4, LIN7C, ARHGAP35, FERMT1, BMP7, MRTFA, ARHGAP12,
PLET1, NOTCH1, FLRT3, SOX11, ACVRL1, ITGB1, DDR1, ITGA5, ITGB5, BMP5, CD151, PHLDB2, CEACAM1, RREB1, MMP12, FERMT2, FIGNL2, TMEFF2, ARHGAP24, RHOA, MEGF8, HTN1, PDCD10, ITGAV, HBEGF,
LRG1
